# PMC7505075-peerj-08-9822-s006.xlsx-X Up DAmiRNAs Sperm Targets-Genesymbol

Organism: Homo sapiens
Source: Enrichr library Rummagene signatures
Set type: gene sets mined from supplementary tables of open-access papers
Resource: https://rummagene.com/

Labelled up (39):
- DDX25 (DEAD-box helicase 25)
- MKRN1 (makorin ring finger protein 1)
- SP140L (SP140 like nuclear body protein)
- TAF9 (TATA-box binding protein associated factor 9)
- CD52 (CD52 molecule)
- DNAJA1 (DnaJ heat shock protein family (Hsp40) member A1)
- SPATA6 (spermatogenesis associated 6)
- UBE2N (ubiquitin conjugating enzyme E2 N)
- SMIM7 (small integral membrane protein 7)
- COPS5 (COP9 signalosome subunit 5)
- UBE2NL (ubiquitin conjugating enzyme E2 N like (gene/pseudogene))
- RTF1 (RTF1 homolog, Paf1/RNA polymerase II complex component)
- BOLL (boule RNA binding protein)
- CFAP263 (cilia and flagella associated protein 263)
- PSMC2 (proteasome 26S subunit, ATPase 2)
- CCDC110 (coiled-coil domain containing 110)
- SRPK2 (SRSF protein kinase 2)
- KCMF1 (potassium channel modulatory factor 1)
- BAZ2B (bromodomain adjacent to zinc finger domain 2B)
- PLD1 (phospholipase D1)
- CD68 (CD68 molecule)
- GSG1 (germ cell associated 1)
- MKRN4P (makorin ring finger protein 4, pseudogene)
- YBX2 (Y-box binding protein 2)
- STT3B (STT3 oligosaccharyltransferase complex catalytic subunit B)
- GDPD1 (glycerophosphodiester phosphodiesterase domain containing 1)
- KNSTRN (kinetochore localized astrin (SPAG5) binding protein)
- DDX5 (DEAD-box helicase 5)
- SP140 (SP140 nuclear body protein)
- ASB11 (ankyrin repeat and SOCS box containing 11)
- TUBA1B (tubulin alpha 1b)
- HINT3 (histidine triad nucleotide binding protein 3)
- RPL35A (ribosomal protein L35a)
- RBM5 (RNA binding motif protein 5)
- UBB (ubiquitin B)
- WBP2NL (WBP2 N-terminal like)
- PAFAH1B1 (platelet activating factor acetylhydrolase 1b regulatory subunit 1)
- ZRANB1 (zinc finger RANBP2-type containing 1)
- MAP9 (microtubule associated protein 9)

Study: PMC7505075
